Organism: Homo sapiens
Source: Enrichr library DisGeNET
Set type: genes associated with a disease
Resource: https://www.disgenet.org

Genes (9):
CALR, CANX, CCR5, CRP, HIF1A, HSPA5, OCA2, SLC45A2, TYR

Gene list: Oculocutaneous albinism type 1
